LBX2 (ladybird homeobox 2)
Homo sapiens, ChEA3 tissue library, hematopoietic

Content: genes co-expressed with the factor in samples of this tissue

Co-expressed genes (300):
DCLK1 TPM3P3 BP-2168N6.1 PRYP4 MAGEA11 OR7D1P RP11-162O12.1 RP11-480G7.3 RP11-735A19.3 VN1R7P HELT F10 RP11-570J4.2 TPD52L3 OR11G1P OR5W1P RP3-358H7.1 CTC-461H2.2 RP3-425C14.7 RP11-77K12.7 EPS15P1 OR5D17P RP11-626I20.2 CHCHD2P7 LONRF2P1
OR4A42P RP11-29O6.2 CICP27 TOMM22P4 SSX9P RP11-131J4.12 RP11-290L1.7 SMLR1 OR4A5 TNIP3 SSX2 OR4A10P CICP20 RP11-322D14.1 SSX6P GPAT3 SLC30A3 OFD1P11Y PRYP3 RP11-359I18.1 SPINK9 RP11-566K19.12 RP11-709P2.1 SKOR2 UBTFL1
ISLR2 OR4A41P CTD-2014B16.1 HTR3D RP11-380D15.2 BBOX1 NOS2P3 RP11-531F16.3 OR4A1P TSPAN10 CBX1P5 KLHL40 RP5-854E16.2 RASEF STMND1 ABHD12B RAB36 ENPP7P12 SLC26A11 CDK5RAP3 HAP1 RPSAP7 OR8K5 RP11-414H17.2 CYP51A1P1
TOPAZ1 ZNF385C SLC51A RP11-343B22.2 SLC25A34 DNAH7 AGGF1P4 COX5AP2 GGT5 CTB-78O21.1 RPSAP50 RP11-144G6.13 NRG4 ERHP2 RP11-548K12.12 DRAXIN AC108925.1 APOOP2 VSTM4 GFOD2 GTF2IRD2 POLD4 PDE4C MTA3 C4BPB
ERBB3 GALNT16 ELAPOR1 BTBD10P1 FAM20A CTD-2033D24.2 SSX2B ABCB5 RP11-114G11.3 CLCN2 AL354828.1 FAT1P1 ZNF483 MAST1 ZNF843 ANKS4B RP11-646I19.1 SAMD5 RP11-312A15.3 OR4A40P CCDC40 CFAP74 RP11-1319K7.1 RP11-195E2.2 SEPTIN10P1
FBXW7 NEK5 TENT4A SH2D3A TMPRSS2 NPFFR1 RP11-339B9.1 AL031601.5 SPIRE2 USHBP1 IQANK1 GHR KCNB2 Z97634.3 FARP1 PGBD5 CA5A TRPM4 CCDC27 LGI1 SLC1A2 SPA17 KRT18P66 P2RX5-TAX1BP3 GREB1
RP1-296G17.3 TRIM16 PRSS27 RERG OR4A45P STK33 MOBP IQCC DACT3 SYNPO2L MOGAT3 ONECUT3 CA6 TCF23 FITM2 SRP54-AS1 PLPP2 RNF207 RP11-209M4.1 AC073065.3 PRR27 KIR3DX1 RBFOX3 FBLIM1 MAGIX
WNT9B MOCS3 ASRGL1 MAPK13 PCDHGB8P MYH7B NELL1 RP4-809F18.1 SSTR2 ATP8B3 GGT6 GPR83 SLC29A4 RIMS2 C5AR2 RADIL WDR31 UBR1 TACC2 ZNF526 TLCD2 BMPR1A RP11-648O15.1 FBXO48 YWHAQP5
ZNF37BP FER1L4 IZUMO2 CIART LYPD5 GLB1L3 CCR4 ZNF599 RP11-44D5.1 GEMIN6 AC110926.4 OPA3 MDS2 TSLIG3C SLC28A2 ACBD7 CYP17A1 PRR19 SCN3B RP11-597G23.1 GTF2IP7 OTUD6A SEC14L6 TERB1 CIBAR1P2
AL049794.1 BCAS4 FBLN5 FRG2 NRDE2 DNAJC22 C2orf81 POPDC1 RP1L1 CELA2A LRRC74B LGSN ADAM29 PPIL6 MTFMT RP11-286N22.8 B3GALNT2 PLA2G4C ZNF490 ZNF169 DAAM2 ZNF692 ZNF684 CYP4F8 KCNK3
ARHGEF4 RP11-382D8.5 TTLL7 NPHP1 ARPIN CFAP221 SLC14A2 SCIN AC010287.1 AC015922.5 OPRD1 STAC2 ZNF486 PATE4 WBP2NL FBXO27 TMEM78 TAC4 DNAJC5B ZNF736P2Y F2RL3 RPL23AP41 PCDHA10 LINC03042 HMGB1P39
HAMP TVP23A AC016712.1 TMEM68 GTF2IRD1 CYP3A43 TIPE1 PDCD5P2 TFAP4 CATSPERG CAMK2B PIGFP1 COL27A1 NLRP11 ADGRG2 CCL26 LRRC37A5P ABCA8 FRMPD1 SMIM31 LUZP2 PTGIS MTND1P10 CPT1C TNNT2
